Transcription factor: Ski (ski proto-oncogene)
Species: Mus musculus
Database: TFLink, small- and large-scale evidence

Targets (3):
Cck, Myog, Srebf1
